GO term: oxalate transport
Species: Danio rerio
Database: Gene Ontology annotations
Description: The directed movement of oxalate into, out of or within a cell, or between cells, by means of some agent such as a transporter or pore. Oxalate, or ethanedioic acid, occurs in many plants and is highly toxic to animals.
Identifier: GO:0019532
Synonyms: ethanedioate transport; ethanedioic acid transport; oxalic acid transport
Parent terms: is a dicarboxylic acid transport
Aspect: biological process
Evidence codes: IBA biological aspect of ancestor; IDA direct assay; IEA electronic annotation

Genes annotated directly (1):
- slc26a5 (solute carrier family 26 member 5): acts upstream of or within, IDA PMID:17442754 | involved in, IBA

Genes annotated directly: involved in, IEA (6):
- slc26a2 (solute carrier family 26 member 2)
- slc26a10 (solute carrier family 26 member 10)
- slc26a4 (solute carrier family 26 member 4)
- slc26a1 (solute carrier family 26 member 1)
- slc26a6l2 (solute carrier family 26 member 6, like 2)
- slc26a6.2 (solute carrier family 26 member 6, tandem duplicate 2)
